Organism: Homo sapiens
Source: Enrichr library Rare Diseases AutoRIF ARCHS4 Predictions
Set type: genes associated with a disease
Resource: https://amp.pharm.mssm.edu/geneshot/

Genes (200):
ABCB11, ABCG8, ACSL1, ACSM5, ADH1A, ADORA2A, AFM, AGXT, AKR1C4, ALB, AMPD3, ANG, ANGPTL3, AOX1, APCS, APOA5, APOC1, APOC2, APOC4-APOC2, APOH, ARG1, ASGR2, BCL3, C1QA, C1QC,
C2, C3AR1, C3P1, C4A, C4BPA, C6, C8A, C8B, C9, CAPG, CCR1, CCR5, CCRL2, CD14, CD163, CD274, CD302, CD4, CD40, CD68, CEBPB, CFB, CFH, CFHR2, CFHR3,
CFHR4, CFHR5, CPB2, CREG1, CSF1R, CTSB, CTSD, CTSH, CTSZ, CXCL16, CYBA, CYP27A1, CYP2C8, CYP2C9, CYP2E1, CYP4A11, DHX58, DPYS, DRAM1, EHD1, EMILIN2, F11, F2, F9, FCER1G,
FCGRT, FGA, FGB, FGL1, FLVCR2, FOLR2, FTCD, FTL, GAA, GLYCTK, GPR84, GRAMD1A, GRN, GYS2, HAO1, HAO2, HP, HPR, HPX, HSD17B6, ICAM1, IER3, IFI30, IFNGR2, IL10RA,
IL1RN, IL27, IRF5, ITIH1, ITIH4, KMO, KNG1, LACTB, LAMP1, LAPTM5, LGALS9, LGMN, LILRB1, LILRB2, LILRB4, LILRB5, LITAF, LRG1, MAN2B1, MAT1A, MBL2, MGAT1, MMP19, MMP9, MSC,
MTND4P20, NFKB1, NFKB2, NFKBIE, NINJ1, NPC2, NPL, NR1H3, OGFR, ORM1, ORM2, OSCAR, PAH, PFKFB3, PIK3AP1, PIK3R5, PILRA, PIM3, PLAUR, PLEKHO2, PLG, PLGLB2, PROC, PSAP, RAB7B,
RELB, RNF19B, RP5-966M1.6, SAA4, SBNO2, SDS, SELENOP, SERPINA1, SERPINC1, SERPING1, SIGLEC1, SIGLEC9, SIRPA, SLAMF7, SLC15A3, SLC22A1, SLC22A7, SLC25A47, SLC2A2, SLC2A6, SLC43A2, SLCO1B1, SLCO2B1, SOCS3, SOD2,
SPHK1, SPI1, SQOR, STAB1, STX11, TCIRG1, TDO2, TICAM1, TLR2, TMEM127, TNFAIP2, TNFRSF14, TNFRSF1B, TNIP1, TOM1, TRAF1, TYMP, TYROBP, UGT1A4, UGT2B4, UGT2B7, UNC93B1, VSIG4, XXBAC-BPG116M5.17, ZC3H12A

Gene set: Shwartzman phenomenon
